MTERF1 (mitochondrial transcription termination factor 1)
Homo sapiens, ChEA3 tissue library, adipose

Content: genes co-expressed with the factor in samples of this tissue

Co-expressed genes (299):
ZNF468, SENP8, METTL15, MED6, SMIM8, SLC25A51, ZNF543, ZNF790, DUSP19, NOL10, PALB2, EAF1, RXYLT1, ZNF649, DNAH14, LCORL, ZNF701, ZNF605, PARG, KIF27, CTD-2331H12.8, GUSBP2, MCPH1, ARK2N, CSNK1G1,
WRN, PRIM2, ZNF586, TANGO6, RNF2, ZRANB1, LRRC8B, RP11-15H20.8, NARS2, TIMM23B, ZBTB35, PSPC1, FRG1HP, ZNF773, STON1-GTF2A1L, PRPF18, KPNA6, MFAP3, PARGP1, MOCS3, ZNF544, GPATCH2L, RP11-177B4.1, ZNF614, ALG10,
ADAM21, HAUS2, ERCC8, MGAT2, ZNF283, MTRF1L, ZNF525, NMNAT1, FSIP1, ZNF718, LRRC37A15P, HSPA14, RP11-458D21.5, TET1, ELOA, HDX, SLC30A5, RP11-27I1.4, TAOK1, C3orf38, RPL7L1, RCL1, ORC3, BRI3BP, HMGB1P35,
THUMPD3, MTAP, ZNF808, ZKSCAN7, SUGT1, STAM, BMS1, THAP9, CSPG4P11, CDYL2, USP3, PKD2L2, TUNAR, ZNF154, PRR4, RP11-113D6.10, CPT2, KRT18P31, INSL6, DLGAP2, AMZ1, RP5-1021I20.4, RP11-467J12.4, WARS2, NSUN3,
ZNF772, ZNF573, ZNF57, STPG4, FUT4, CSPG4P10, ZNF19, RBM4B, BMS1P2, MRPS31, DLEU1, RPL23AP18, MKRN3, VMA12, METTL21EP, ZNF699, ZNF626, LINC00680, RP11-515E23.1, PDPK2P, RIOX1, KLHL42, UHRF2P1, CHRNA5, ACSM3,
RP11-505K9.4, FER1L5, ZFP90, LMNTD1, AC093642.5, SNX18P26, ARMH4, CCDC32, SVIL2P, RP11-43F13.1, PEX5L, TMEM191C, PRELID2, EIF2AK3, RP11-611O2.3, TRHDE, ZNF702P, CC2D2B, ZC3H10, EXO5, TSTD3P, CENPN, RNF32, PMM2, FRRS1L,
ALG1L2, TTC21B, ZNF816, ZNF256, NBPF1, RP11-381O7.3, TMF1, SCN1A, RP11-507M3.1, DHX29, SUGT1P3, RP11-308D16.2, IFT38, SYNJ2BP-COX16, ZNF805, ZNF729, KCNJ13, HAPSTR1, IQCC, RPL23AP53, RP11-506B6.7, SORD2P, EDRF1, MNAT1, AASDHPPT,
IQCH, RP11-1415C14.4, SLC50A1, ZMYM4, NFATC3, WASHC2EP, BMS1P4, RP11-98J23.2, RRN3P2, AMMECR1L, UBXN8, ZNF969P, FAM161B, KCNC2, MISFA, ADAM20P1, C16orf46, SMIM31, HMBOX1, IGSF5, HEATR4, RP3-454G6.2, RP11-111F5.5, ZNF81, LINC00674,
SERTAD4BP, CTNNA2, LRRC74BNL, ZNF140, ANKRD26, CCDC181, SNAPC1, ZNF267, CSNK2A1, ZNF17, OVCA2, DNM1P51, SIAH1, GNRHR, SLC71A3P, POLR1HASP, ZC3H12B, UCHL3, TMEM260, ANKRD18A, TAS2R12P, AC093724.2, GJA9, TMEM161B, SYT16,
DUXAP9, RP3-449O17.1, CTC-527H23.1, EMG1, ANKRD20A5P, SRP54-AS1, AC006116.20, NKAPP1, PTCHD3P1, TPTE2P2, AC092835.2, TIRAP, LONP2, TTC6, ST3GAL1P1, LINC03124, KRT8P39, MRPL35, PIGBOS1, IPO5P1, OR7E12P, HNRNPA1P68, GPR158, RPSAP36, BMS1P22,
SPECC1L-ADORA2A, SPDYE1, AKAP17BP, RSU1P3, CCDC150P1, FAM86DP, TTC5, SNAPC5P1, TINCR, RP11-1280N14.3, RPL13AP6, RPSAP41, RSU1P2, BMS1P17, CASP8AP2, RP11-100G15.12, CHFR, VSTM2A, ZNF675, FTCDNL1, H1-12P, RP11-453E17.3, GPR61, SMURF2P1, H2BP2,
TRIM17, OR2A1, ZNF883, MTHFD2L, RP11-848P1.9, FAM187A, FAM91A1, ACBD3, YTHDF3, MDM2, H3P4, DET1, ZNF564, ZSCAN5A, RIC1, MANEAL, CCDC196, RPL18P10, NKX6-2, DNAI4, IQANK1, ZNF484, RP11-74C1.2, TMEM238L
